Organism: Macaca mulatta
Source: Gene Ontology annotations
Aspect: cellular component
Evidence codes: IEA electronic annotation

Genes annotated directly (1):
- DST (dystonin): located in, IEA

GO term: H zone
A relatively pale zone traversing the center of the A band of a sarcomere, visible in relaxed muscle fibers; consists of the central portion of thick (myosin) filaments that are not overlapped by thin (actin) filaments.
Identifier: GO:0031673
Synonyms: H band; H disc
Parent terms: is a cellular anatomical structure; part of A band
